# HPRT1

Organism: Homo sapiens
Source: miEAA, miRTarBase mature

microRNAs (50):
hsa-miR-4263 hsa-miR-548d-5p hsa-miR-130a-3p hsa-miR-548ak hsa-miR-576-5p hsa-miR-548y hsa-miR-548b-5p hsa-miR-548aq-5p hsa-miR-548bb-5p hsa-miR-301b-3p hsa-miR-559 hsa-miR-34a-5p hsa-miR-548l hsa-miR-3666 hsa-miR-4799-5p hsa-miR-4671-3p hsa-miR-651-5p hsa-miR-19a-3p hsa-miR-548j-5p hsa-miR-107 hsa-miR-548h-5p hsa-miR-548i hsa-miR-454-3p hsa-miR-548a-5p hsa-miR-4282
hsa-miR-4509 hsa-miR-548ab hsa-miR-193b-3p hsa-miR-130b-3p hsa-miR-548am-5p hsa-miR-548k hsa-miR-548av-5p hsa-miR-548o-5p hsa-miR-577 hsa-miR-548w hsa-miR-103a-3p hsa-miR-548ad-5p hsa-miR-548au-5p hsa-miR-8054 hsa-miR-4744 hsa-miR-548ar-5p hsa-miR-19b-3p hsa-miR-548ae-5p hsa-miR-548ay-5p hsa-miR-30c-5p hsa-miR-548c-5p hsa-miR-301a-3p hsa-miR-548as-5p hsa-miR-4295 hsa-miR-548ap-5p
